Organism: Homo sapiens
Source: miEAA, GO Annotations indirect mature

microRNAs (6):
- hsa-miR-103a-3p
- hsa-miR-16-5p
- hsa-miR-1226-3p
- hsa-miR-124-3p
- hsa-miR-7-5p
- hsa-miR-324-3p

microRNA set: glutathione import into mitochondrion (GO:0160007)
